Benzethonium
Homo sapiens, Harmonizome dataset CTD Gene-Chemical Interactions

Link: http://ctdbase.org/detail.go?type=chem&acc=D001558
Set type: chemical
Association: gene-chemical associations by manual literature curation
Measurement: association by literature curation

Genes (10):
CCL2, CCL3, CCL4, CCL5, CXCL8, IL6R, KCNA3, KCNH2, SLC22A2, VEGFA
